Gene list: Human papillomavirus 113 E6 protein (gene: E6)
Species: Homo sapiens
Database: Enrichr library Virus-Host PPI P-HIPSTer 2020
Set type: human proteins that interact, or are predicted to interact, with a virus or viral protein
Resource: http://phipster.org/

Genes (14):
- STAT1 (signal transducer and activator of transcription 1)
- STAT3 (signal transducer and activator of transcription 3)
- YWHAQ (tyrosine 3-monooxygenase/tryptophan 5-monooxygenase activation protein theta)
- YWHAG (tyrosine 3-monooxygenase/tryptophan 5-monooxygenase activation protein gamma)
- BAG3 (BAG cochaperone 3)
- YWHAE (tyrosine 3-monooxygenase/tryptophan 5-monooxygenase activation protein epsilon)
- YWHAZ (tyrosine 3-monooxygenase/tryptophan 5-monooxygenase activation protein zeta)
- SFN (stratifin)
- YWHAB (tyrosine 3-monooxygenase/tryptophan 5-monooxygenase activation protein beta)
- GRB2 (growth factor receptor bound protein 2)
- CDK2 (cyclin dependent kinase 2)
- SRC (SRC proto-oncogene, non-receptor tyrosine kinase)
- BRCA1 (BRCA1 DNA repair associated)
- YWHAH (tyrosine 3-monooxygenase/tryptophan 5-monooxygenase activation protein eta)
